Organism: Xenopus tropicalis
Source: Gene Ontology annotations
Aspect: biological process
Evidence codes: IEA electronic annotation

Genes annotated directly (1):
- ramac (RNA guanine-7 methyltransferase activating subunit): acts upstream of or within, IEA

GO term: RNA 5'-cap (guanine-N7)-methylation
The process whereby a guanine in 5-cap is methylated at the N7 position of guanine.
Identifier: GO:0106005
Parent terms: is a RNA (guanine-N7)-methylation; part of 7-methylguanosine RNA capping
